ndufs2
Homo sapiens, Harmonizome dataset GeneRIF Biological Term Annotations

NADH dehydrogenase (ubiquinone) Fe-S protein 2, 49kDa (NADH-coenzyme Q reductase). The protein encoded by this gene is a core subunit of the mitochondrial membrane respiratory chain NADH dehydrogenase (complex I). Mammalian mitochondrial complex I is composed of at least 43 different subunits, 7 of which are encoded by the mitochondrial genome, and the rest are the products of nuclear genes. The iron-sulfur protein fraction of complex I is made up of 7 subunits, including this gene product. Complex I catalyzes the NADH oxidation with concomitant ubiquinone reduction and proton ejection out of the mitochondria. Mutations in this gene are associated with mitochondrial complex I deficiency. Alternatively spliced transcript variants encoding different isoforms have been found for this gene.[provided by RefSeq, Oct 2009] (NCBI Entrez Gene Database, 4720)

Set type: biological term
Association: gene-biological term associations from literature-supported statements describing functions of genes
Measurement: association by literature curation

Genes (3):
- NDUFV1 (NADH:ubiquinone oxidoreductase core subunit V1)
- NDUFAF7 (NADH:ubiquinone oxidoreductase complex assembly factor 7)
- NDUFS2 (NADH:ubiquinone oxidoreductase core subunit S2)
